Phenotype: Facial diplegia
Species: Homo sapiens
Database: Human Phenotype Ontology gene annotations
Description: Facial diplegia refers to bilateral facial palsy (bilateral facial palsy is much rarer than unilateral facial palsy).
Identifier: HP:0001349
Synonyms: Bilateral facial weakness; Facial paresis, bilateral
Parent terms: is a Facial palsy

Genes with this phenotype in their diseases (46):
- POMT1 (protein O-mannosyltransferase 1): Congenital muscular dystrophy without intellectual disability (ORPHA:370980, frequent)
- SLC25A4 (solute carrier family 25 member 4): Autosomal dominant progressive external ophthalmoplegia (ORPHA:254892, occasional)
- SLC12A6 (solute carrier family 12 member 6): agenesis of the corpus callosum with peripheral neuropathy (OMIM:218000, 1/3)
- YME1L1 (YME1 like 1 ATPase): optic atrophy 11 (OMIM:617302, 2/4)
- TPM2 (tropomyosin 2): congenital myopathy 23 (OMIM:609285); Childhood-onset nemaline myopathy (ORPHA:171439, occasional); Typical nemaline myopathy (ORPHA:171436, occasional)
- FKTN (fukutin): Congenital muscular dystrophy without intellectual disability (ORPHA:370980, frequent)
- KLHL40 (kelch like family member 40): Severe congenital nemaline myopathy (ORPHA:171430, occasional)
- TK2 (thymidine kinase 2): mitochondrial DNA depletion syndrome, myopathic form (OMIM:609560)
- MTRFR (mitochondrial translation release factor in rescue): Combined oxidative phosphorylation defect type 7 (ORPHA:254930, occasional); combined oxidative phosphorylation defect type 7 (OMIM:613559, 2/2)
- PI4KA (phosphatidylinositol 4-kinase alpha): Bilateral perisylvian polymicrogyria (ORPHA:98889, occasional)
- EBF3 (EBF transcription factor 3): Distal deletion 10q syndrome (ORPHA:96148, occasional)
- SPEG (striated muscle enriched protein kinase): Autosomal recessive centronuclear myopathy (ORPHA:169186, occasional)
- SUCLA2 (succinate-CoA ligase ADP-forming subunit beta): mitochondrial DNA depletion syndrome, encephalomyopathic form with methylmalonic aciduria (OMIM:612073)
- TWNK (twinkle mtDNA helicase): Autosomal dominant progressive external ophthalmoplegia (ORPHA:254892, occasional)
- ABCA1 (ATP binding cassette subfamily A member 1): Tangier disease (OMIM:205400); Tangier disease (ORPHA:31150, occasional)
- TTN (titin): Autosomal recessive centronuclear myopathy (ORPHA:169186, occasional)
- ADGRG1 (adhesion G protein-coupled receptor G1): Bilateral perisylvian polymicrogyria (ORPHA:98889, occasional)
- SHMT2 (serine hydroxymethyltransferase 2): neurodevelopmental disorder with cardiomyopathy, spasticity, and brain abnormalities (OMIM:619121, 1/5)
- TPM3 (tropomyosin 3): congenital myopathy 4B, autosomal recessive (OMIM:609284); Childhood-onset nemaline myopathy (ORPHA:171439, occasional); Intermediate nemaline myopathy (ORPHA:171433, occasional)
- SOST (sclerostin): craniodiaphyseal dysplasia, autosomal dominant (OMIM:122860)
- GLE1 (GLE1 RNA export mediator): lethal arthrogryposis-anterior horn cell disease syndrome (OMIM:611890)
- KBTBD13 (kelch repeat and BTB domain containing 13): Childhood-onset nemaline myopathy (ORPHA:171439, occasional)
- BIN1 (bridging integrator 1): Autosomal recessive centronuclear myopathy (ORPHA:169186, occasional)
- RYR1 (ryanodine receptor 1): Autosomal recessive centronuclear myopathy (ORPHA:169186, occasional); Congenital multicore myopathy with external ophthalmoplegia (ORPHA:98905, occasional)
- ACTA1 (actin alpha 1, skeletal muscle): Childhood-onset nemaline myopathy (ORPHA:171439, occasional); Typical nemaline myopathy (ORPHA:171436, occasional); Intermediate nemaline myopathy (ORPHA:171433, occasional); 1 more
- FKRP (fukutin related protein): Congenital muscular dystrophy without intellectual disability (ORPHA:370980, frequent)
- DMPK (DM1 protein kinase): myotonic dystrophy type 1 (OMIM:160900)
- POLG2 (DNA polymerase gamma 2, accessory subunit): Autosomal dominant progressive external ophthalmoplegia (ORPHA:254892, occasional)
- SLC52A3 (solute carrier family 52 member 3): progressive bulbar palsy (OMIM:211500)
- CRYAB (crystallin alpha B): Alpha-B crystallin-related late-onset myopathy (ORPHA:399058, occasional)
- POLG (DNA polymerase gamma, catalytic subunit): Autosomal dominant progressive external ophthalmoplegia (ORPHA:254892, occasional)
- SRPX2 (sushi repeat containing protein X-linked 2): Bilateral perisylvian polymicrogyria (ORPHA:98889, occasional)
- LMOD3 (leiomodin 3): Typical nemaline myopathy (ORPHA:171436, occasional); Severe congenital nemaline myopathy (ORPHA:171430, occasional)
- VCP (valosin containing protein): Adult-onset distal myopathy due to VCP mutation (ORPHA:329478, occasional)
- JPH1 (junctophilin 1): congenital myopathy 25 (OMIM:620964, 1/1)
- NEB (nebulin): Childhood-onset nemaline myopathy (ORPHA:171439, occasional); Typical nemaline myopathy (ORPHA:171436, occasional); Intermediate nemaline myopathy (ORPHA:171433, occasional); 1 more
- RRM2B (ribonucleotide reductase regulatory TP53 inducible subunit M2B): Autosomal dominant progressive external ophthalmoplegia (ORPHA:254892, occasional)
- CRPPA (CDP-L-ribitol pyrophosphorylase A): Congenital muscular dystrophy without intellectual disability (ORPHA:370980, frequent)
- CNTNAP1 (contactin associated protein 1): congenital hypomyelinating neuropathy 3 (OMIM:618186, 1/3); lethal congenital contracture syndrome 7 (OMIM:616286)
- NOTCH3 (notch receptor 3): autosomal recessive cerebral arteriopathy with subcortical infarcts and leukoencephalopathy 1 (OMIM:621295, 3/18)
- SCO2 (synthesis of cytochrome C oxidase 2): Autosomal recessive axonal Charcot-Marie-Tooth disease due to copper metabolism defect (ORPHA:521411, frequent)
- MYPN (myopalladin): Childhood-onset nemaline myopathy (ORPHA:171439, occasional)
- ADCY6 (adenylate cyclase 6): lethal congenital contracture syndrome 8 (OMIM:616287, 2/2)
- KLHL41 (kelch like family member 41): Childhood-onset nemaline myopathy (ORPHA:171439, occasional); Typical nemaline myopathy (ORPHA:171436, occasional); Intermediate nemaline myopathy (ORPHA:171433, occasional); 1 more
- CFL2 (cofilin 2): Typical nemaline myopathy (ORPHA:171436, occasional)
- MPZ (myelin protein zero): neuropathy, congenital hypomyelinating, 2 (OMIM:618184, 1/1)
